Organism: Drosophila melanogaster
Source: FlyEnrichr library GO Molecular Function 2018
Set type: genes annotated to a Gene Ontology molecular function

Genes (19):
- Pc (Polycomb)
- Sfmbt (Scm-related gene containing four mbt domains)
- pygo (pygopus)
- Kdm4B (Lysine demethylase 4B)
- Msh6 (Msh6)
- CG7137 (uncharacterized protein)
- Kdm4A (Lysine demethylase 4A)
- ADD1 (ADD domain-containing protein 1)
- msl-3 (male-specific lethal 3)
- Cap-D3 (Chromosome associated protein D3)
- Sgf29 (SAGA-associated factor 29kDa)
- Kdm5 (Lysine demethylase 5)
- Pcl (Polycomblike)
- upSET (upSET)
- E(bx) (Enhancer of bithorax)
- HP1c (Heterochromatin Protein 1c)
- Su(var)205 (Suppressor of variegation 205)
- Jarid2 (Jumonji, AT rich interactive domain 2)
- MRG15 (MORF-related gene 15)

Gene set: methylation-dependent protein binding (GO:0140034)
